# cranioectodermal dysplasia 1

Organism: Rattus norvegicus
Source: Alliance of Genome Resources disease annotations
Evidence codes: IEA electronic annotation

A cranioectodermal dysplasia that has material basis in homozygous or compound heterozygous mutation in the IFT122 gene on chromosome 3q21.

Associated genes (1):
- Ift122 (intraflagellar transport 122): implicated via orthology, IEA based on IFT122 (Hsa)

Identifier: DOID:0080803
Synonyms: CED1; Levin syndrome I
Parent terms: is a cranioectodermal dysplasia
